Organism: Homo sapiens
Source: miEAA, miRTarBase mature

microRNAs (11):
hsa-let-7c-5p, hsa-miR-185-5p, hsa-miR-18a-3p, hsa-miR-204-5p, hsa-miR-211-5p, hsa-miR-324-5p, hsa-miR-4755-5p, hsa-miR-4778-3p, hsa-miR-5006-3p, hsa-miR-623, hsa-miR-6875-3p

microRNA set: CACHD1
